# PD217972

Organism: Homo sapiens
Source: Probes & Drugs

Targets (7):
- GRIN1 (glutamate ionotropic receptor NMDA type subunit 1): biochemical pActivity 5.66
- GRIN2A (glutamate ionotropic receptor NMDA type subunit 2A): biochemical pActivity 5.66
- GRIN2B (glutamate ionotropic receptor NMDA type subunit 2B): biochemical pActivity 5.66
- GRIN2C (glutamate ionotropic receptor NMDA type subunit 2C): biochemical pActivity 5.66
- GRIN2D (glutamate ionotropic receptor NMDA type subunit 2D): biochemical pActivity 5.66
- GRIN3A (glutamate ionotropic receptor NMDA type subunit 3A): biochemical pActivity 5.66
- GRIN3B (glutamate ionotropic receptor NMDA type subunit 3B): biochemical pActivity 5.66
